Glycogen Storage Disease Type VIII
Homo sapiens, DisGeNET, all sources

UMLS: C0017927
Class: Disease or Syndrome

Score below 0.1, mostly text-mined (7):
G6PC1, GGT1, PHKA1, GGTLC5P, GGTLC3, GGT2P, GGTLC4P
